# daltons lymphoma ascites

Organism: Homo sapiens
Source: Harmonizome dataset TISSUES Text-mining Tissue Protein Expression Evidence Scores
Set type: tissue
Association: protein-tissue associations from automated text-mining of biomedical literature
Measurement: association by text-mining

Genes (18):
- DLAT (dihydrolipoamide S-acetyltransferase)
- MAPK11 (mitogen-activated protein kinase 11)
- ACKR5 (atypical chemokine receptor 5)
- PTPN3 (protein tyrosine phosphatase non-receptor type 3)
- TOP1 (DNA topoisomerase I)
- SRSF1 (serine and arginine rich splicing factor 1)
- CASP3 (caspase 3)
- CAT (catalase)
- GGT1 (gamma-glutamyltransferase 1)
- EDNRB (endothelin receptor type B)
- CA9 (carbonic anhydrase 9)
- GGT2P (gamma-glutamyltransferase 2, pseudogene)
- SOD2 (superoxide dismutase 2)
- ALPG (alkaline phosphatase, germ cell)
- ALPL (alkaline phosphatase, biomineralization associated)
- ALPP (alkaline phosphatase, placental)
- TP53 (tumor protein p53)
- HSP90AA1 (heat shock protein 90 alpha family class A member 1)
